Organism: Homo sapiens
Source: Harmonizome dataset COMPARTMENTS Text-mining Protein Localization Evidence Scores
Set type: cellular component
Association: protein-cellular component associations from automated text-mining of biomedical literature
Measurement: association by text-mining

Genes (57):
PPBPP1 LIM2 WFDC13 CALR PPBP PPP1R14A NET1 CCT8 LUZP6 SLC10A3 IRX2-DT AKTIP IRF6 FGD1 EDF1 KCNIP4 SUB1 GUSB HBP1 SLC6A1 FAU CPM ME2 A4GALT GIPC1
SNRNP200 ME1 TNNT1 MACF1 USP9X MAP4 ME3 CA8 PTGDR DDX47 TST KDELR1 AGPS DNAH8 DBI PDGFB NTF4 MAP2 MAPT HSPA4 SELENOS MDH2 MDH1 ATP12A ATP4A
CXCL9 PCK2 PCK1 PGRMC1 MGAT5 DNAJB1 TUBA1A

Gene list: plasmodesma
A fine cytoplasmic channel, found in all higher plants, that connects the cytoplasm of one cell to that of an adjacent cell. (Gene Ontology, GO_0009506)
